GO term: PML body
Species: Macaca mulatta
Database: Gene Ontology annotations
Description: A class of nuclear body; they react against SP100 auto-antibodies (PML, promyelocytic leukemia); cells typically contain 10-30 PML bodies per nucleus; alterations in the localization of PML bodies occurs after viral infection.
Identifier: GO:0016605
Synonyms: ND10; PML NB; PML nuclear body
Parent terms: is a nuclear body
Aspect: cellular component
Evidence codes: IBA biological aspect of ancestor; IEA electronic annotation; ISS sequence or structural similarity

Genes annotated directly (12):
- CALCOCO2 (calcium binding and coiled-coil domain 2): located in, IEA | is active in, IBA
- CASP8AP2 (caspase 8 associated protein 2): located in, IEA | is active in, IBA
- EIF3E (eukaryotic translation initiation factor 3 subunit E): located in, IEA | colocalizes with, IEA
- HIPK2 (homeodomain interacting protein kinase 2): colocalizes with, IBA; IEA
- LOC699185 (small ubiquitin-related modifier 5): colocalizes with, IBA
- LOC712329 (small ubiquitin-related modifier 1-like): colocalizes with, IBA | located in, IEA
- MTOR (mechanistic target of rapamycin kinase): located in, IEA | colocalizes with, IEA
- PML (PML nuclear body scaffold): located in, IEA; ISS | is active in, IBA
- RNF4 (ring finger protein 4): located in, IEA | colocalizes with, IBA; IEA
- SUMO1 (small ubiquitin like modifier 1): colocalizes with, IBA | located in, IEA
- TERT (telomerase reverse transcriptase): located in, IEA | colocalizes with, IEA
- USP7 (ubiquitin specific peptidase 7): located in, IEA | is active in, IEA

Genes annotated directly: located in, IEA (59):
A0A5F7ZUD2, ANKRD2, ATR, ATRX, BASP1, CDK9, CHD3, CHEK2, CHFR, CIITA, ELF4, GCNA, HMBOX1, HSF1, IKBKE, ISG20, JPT1, KAT6A, MAPK7, MRE11, NBN, NR2C1, NSMCE2, PARK7, PATL1,
PPARGC1A, PTEN, RAD51, RB1, RFWD3, RGS14, RNF111, RPA1, RPA2, SATB1, SIRT1, SKI, SKIL, SLF2, SMC5, SMC6, SP100, SQSTM1, SUMO2, TENM2, TOP3A, TOPBP1, TOPORS, TP53, TP53INP1,
TP53INP2, TRIM16, TRIM27, TRIM8, WDFY3, ZBED1, ZBTB16, ZMYM2, ZNF451

Genes annotated directly: is active in, IBA | located in, IEA (9):
DAXX, HIPK1, HIPK3, KLHL20, LRCH4, MORC3, N4BP1, SIMC1, TDP2

Genes annotated directly: colocalizes with, IEA (5):
- BLM (BLM RecQ like helicase)
- CBX5 (chromobox 5)
- PIAS1 (protein inhibitor of activated STAT 1)
- PIAS2 (protein inhibitor of activated STAT 2)
- SENP2 (SUMO specific peptidase 2)
